# vipoma

Organism: Homo sapiens
Source: Harmonizome dataset DISEASES Text-mining Gene-Disease Association Evidence Scores
Set type: disease
Association: gene-disease associations from automated text-mining of biomedical literature
Measurement: association by text-mining

Genes (21):
VIP, SST, PPY, MEN1, GAST, ZNF197, CHGA, SMS, NTS, GCG, SNED1, VIPR1, CHGB, INS, ENO2, IAPP, IGF1, FBN2, GHRL, CALCA, HRH2
